Organism: Homo sapiens
Source: ChEA3 tissue library, lymphatic
Content: genes co-expressed with the factor in samples of this tissue

Co-expressed genes (300):
PIPOX AKR1C4 RP11-545J16.1 GSTA1 FMO5 AFM AGR2 G6PC1 PLG FOXA3 HRG ADH4 DCDC2 FMO3 GPRC5C SLC6A11 AADAC PRODH2 APOH F9 TRIM15 ITIH1 LECT2 F11 CPB2
DAO F13B KLKB1 VIL1 PKLR MTTP TFR2 ABCG5 SERPINC1 F7 GYS2 FTCD F2 CCL15 ADH1A SLC17A3 SLC17A1 MAB21L4 AS3MT KNG1 ADH1C ANGPTL3 SAA4 MUC5B UGT1A9
SLC17A4 GSTA7P TM4SF5 SLC2A2 GLTPD2 AKR1B10 CP RP11-740C1.2 RBP4 AHSG AMBP SLC1A2 CYP4F11 ASGR1 SLC27A5 AC005077.14 A1CF GMDS FGL1 APOA5 APOC3 MLXIPL SLCO1B3 AC005336.4 NKX1-2
APOA1 FETUB SLC67A1 UGT1A3 HABP2 CXCL16 CYP4A11 MASP1 TDO2 RP11-618I10.2 RP11-618I10.1 PON3 SLC6A13 KAAG1 CYP8B1 C2 F12 BAIAP2L1 CFB SLCO1B1 ANXA10 ACOX2 TTPA UGT1A4 XDH
ALB CYP4A22 ANKS4B STAP2 PAK3 MYH14 BAAT ATP2B2 APOC4-APOC2 CFHR4 UGT2B10 C8G UGT2B4 TRIM55 TTR SCCPDH ECHS1 TM6SF2 RP11-299H22.3 CES2 PFN1P11 RP11-299H22.4 KRT16P2 GDA HAO1
RP11-35N6.6 CLRN3 SERPINA4 C4BPB AZGP1 APOC4 A1BG C3P1 TAFA5 ORM2 CCL16 ITIH2 FKBP2 OPRPN KRT16P1 ARID3C GC SERPINA11 PDX1 ETNPPL PNKD LAD1 ANG SLC25A15 GGCX
SLCO1C1 HNF1A RTP3 RP11-255M6.1 AFP HPX KRT16P3 C8A APOA2 AGXT2 GAMT ORM1 LINC03041 SH3RF2 TST CYP17A1 PAH F5 ASGR2 TAT MPST ARG1 CYP4F2 RP11-404G16.2 REEP6
ABCG8 C9orf57 PROC RGN TF DDX43P3 MAT1A PAPPA2 INAVA RP4-608O15.3 PGLYRP2 GALNT9 MUC6 HAPLN4 PON1 PRR15 ALDOB DCXR CYP4F3 GDF15 AC010091.1 DKK4 ASS1 SLC17A2 C2orf72
GJB1 RNF128 APCS CGA SLC51A PLA2G12B HGD RAB17 LELP1 CAMSAP3 HJV AGA HPN C6 SDC1 AC009963.3 ANGPTL8 AC007325.4 GOT1 CTB-95D12.1 PCK1 APOM CADM1 SALL1 AOC4P
APOB RBPMS2 DDT GATA4 TRIM31 KPNA7 ABCC2 CPS1 ZNF444P1 SLC25A10 CHST13 MOCOS HGFAC NR1I2 SLCO1B7 PEPD CYP2E1 AKR1B10P1 C4BPA ZMYND15 SLC43A1 SPRYD4 GMNC BTBD16 VTN
SOWAHA FGFR4 PXMP2 ITIH4 TJP3 APOC1 GLYAT MUC13 AC007326.12 STARD10 PROZ BHMT2 AGT PGCKA1 SLC33A2 FGA DMRTA1 RP11-132A1.6 NKX2-2 FGG NAT8 FGB USH1C SLC38A3 CLDN2
C5 MST1P2 BDKRB2 PLIN5 SERPIND1 DNAJC22 MIEN1 SERPINA10 GPR37 PFKFB1 C3orf85 PRDX4 CTB-50L17.14 ACSM2A ARHGEF16 SLC10A1 PIGR PCK2 GCNT3 GUCA2B CYP2C18 UGT3A1 MTND4P19 LIPC DOK4

Transcription factor: HNF4G (hepatocyte nuclear factor 4 gamma)
